Global developmental delay
Homo sapiens, Enrichr library DisGeNET

Set type: genes associated with a disease
Resource: https://www.disgenet.org

Genes (1100):
SNAP29, NDUFS2, TINF2, NHP2, UROD, GALE, MCTP2, APP, SON, DOCK6, MPC1, SMG9, H19, TMEM70, CHAMP1, EED, NRXN1, CEP57, B4GAT1, SKI, CLP1, CRPPA, TCF4, INS, NDUFA2,
C12orf57, SDCCAG8, NDUFAF5, SF3B6, AVP, PYCR1, KIF11, CLPB, POMGNT1, SOX3, CNNM2, TSHR, NALCN, STAT3, GMPPB, ERCC2, HELLS, ALG6, CLCN4, NUFIP1, DNAJC21, B3GLCT, BDNF, VPS37A, TPRKB,
YWHAE, BCR, PNKP, NPC2, LRP5, CRX, KPTN, ARG1, PIGO, CEP104, NDUFAF2, NSD2, TAF1, SLC2A1, CAD, LMAN2L, FGFR3, ETHE1, GM2A, THOC6, DHTKD1, DVL1, SLC2A2, MARS2, SUCLA2,
EARS2, TNMD, COA8, PLP1, HADHA, TBC1D24, NRSN2, TNFRSF11A, PIEZO1, SEC23B, NDUFS4, CNTN4, LMNB2, PARN, AGO3, ALG1, SLC9A6, CTDP1, CEP63, NDUFS3, HSD17B4, KCNAB2, BRF1, TAF6, HYMAI,
PET100, TIMMDC1, SLC12A6, FBXL4, SCN1B, HERC1, RERE, BTD, FOXRED1, ARVCF, RPP14, TMEM165, MTR, SNRPN, FASTKD2, AFG2A, AHDC1, MMAB, CSNK2A1, GTPBP3, TWIST1, CHMP1A, ATP7A, MT-TS1, MVK,
CACNA1C, UNC80, NDUFA11, COQ9, PAH, KCNJ1, STXBP1, MYT1L, PPP1CB, AUTS2, SOX12, CDCA7, EXOSC3, SLC6A8, MAP2K1, NDUFB3, DDR2, CDKN1B, MTHFR, TGDS, CCND2, SLC5A5, IL2RA, MMADHC, PGM3,
SHANK3, RTEL1, WDR73, APOBEC3F, SCN1A, AP4E1, NSUN2, PEX11B, EBF3, FANCB, SMC3, CERT1, CEND1, QDPR, COX7B, PHC1, HTC2, TERC, OSGEP, RDH11, CCDC174, CCDC22, GDI1, MCOLN1, INVS,
GMPPA, CDH23, UQCC3, HNRNPK, MKS1, SERAC1, MOGS, TTC19, NPHP1, B4GALT7, SLC13A5, NR2F1, POU3F2, ACTG1, SLC25A22, CIT, CKAP2L, ZC4H2, FMR1, CDK2AP2, ASXL2, SLC6A5, MIPEP, FGFR2, RBM10,
FOXE1, PANK2, BRAT1, NELFA, COG6, CAMTA1, IFIH1, MED25, ERCC4, SNORD115-1, FLT3, SMPD1, MFT2, TARS2, ARFGEF2, EHMT1, TMEM126B, ABAT, SMC1A, LARS1, DRD3, ARHGAP31, NDUFS8, CTNNB1, EXT2,
OGDH, ALG3, PAXBP1, POGZ, FOXP1, CSPP1, LHX4, HNMT, CACNA1A, MFF, LRPPRC, BCAP31, NTRK1, USB1, PDE6D, BUB1B, SNX14, ACSF3, KLHL7, PMM2, ADK, SLC25A46, FKRP, PEX6, MAG,
XIST, ERCC3, UPB1, EEF1A2, SUMF1, PCCA, LONP1, ESCO2, CIB2, SLC35A2, GATA4, FLI1, GNAO1, ARNT2, HIVEP2, MAPT, TMEM237, INSR, RAF1, BRAF, FUCA1, HAX1, TTC8, FOXP2, OTUD6B,
DHFR, JMJD1C, LTC4S, CA2, AP4B1, SLC35C1, RAB3GAP1, ADSL, RB1, ATG5, DNM1L, TP53RK, ALG2, ANKRD11, TECPR2, EML1, SLC18A2, DLG3, ARSD, PEX19, MCCC2, METTL23, LYSMD3, OPA3, ATPAF2,
SLC25A1, ATAD3A, ADNP, MRPL3, FANCC, SLC25A20, UBE2T, PEX1, CTBP1, SLC33A1, SPR, FIG4, PLAGL1, AHI1, NKAIN2, PQBP1, TSFM, LMNA, KIAA0586, CC2D1A, MIF, MPLKIP, AIMP1, LIG4, SEMA3E,
PWAR1, PEPD, SOX10, TUBB2A, COPS2, FGFR1, TUBB2B, NDUFB9, AP3B2, PRPS1, LIPA, SCN2A, GCH1, NRG3, KCNH1, BUB1, WASHC4, NUS1, SNAP25, DDHD2, GRIN2B, PTK2, ABCC8, NDST1, SLC6A3,
CDKN2A, TRHR, RAD51, MKKS, SPAST, CAT, NFU1, NKX2-1, TMEM67, NEXMIF, CRBN, KMT2D, PAM16, DICER1, CDKL5, GLRA1, BRPF1, CEP152, AFF2, PAFAH1B1, WDR45, TRNT1, LAGE3, SUCLG1, KAT6B,
PITX2, CMIP, ARID2, STX3, GPT2, CDK5RAP2, TELO2, KLHL15, SEPTIN5, CD96, PDP1, UQCC2, IYD, GLIS3, MBP, ATP6V0A2, LZTFL1, MT-ND5, BUB3, HSD17B10, KAT6A, SUB1, CDK13, GP1BB, CPS1,
MMACHC, RFWD3, COG1, MT-ATP6, HACE1, ITPR1, PEX12, RYR2, IDH2, FANCM, MAN2B1, KIF22, AP1S1, FRRS1L, DCPS, P3H1, FANCI, DUOX2, SAMHD1, VAV3, SLC26A4, POMT2, AQP7, EFL1, MGP,
VARS2, MCCC1, FTO, EFTUD2, SOX5, PPP2R1A, CRKL, POLR1C, SPECC1L, NAGA, ATP6V1A, ANK1, XRCC2, COX14, NADK2, SRP54, KATNIP, LYRM7, ZIC2, CTCF, KATNB1, EIF2S3, PEX2, NDN, COL3A1,
TBL1XR1, GABRB3, DUOXA2, MBTPS2, LAD1, EZH2, SMO, TMEM216, EPG5, CACNA1D, KIF5C, DAG1, DNAJC12, TG, CPLX1, DOCK8, DDX11, OPHN1, COL4A2, PEX5, POMK, ZBTB18, VPS53, FTSJ1, SMARCE1,
DNA2, MTO1, PIGY, SPARC, WNT5A, PGAP2, COG2, PTRH2, HIRA, EBP, H1-4, CCDC88A, EYA1, NT5C2, CASK, TBC1D20, POU1F1, ADGRG1, BCL11B, TPO, MBOAT7, KIF2A, TBX1, EMC1, PMP22,
NDUFV1, ACADM, SATB2, CYP2U1, RXYLT1, ARID1B, RPL35A, COQ7, PCCB, PSPH, PCNA, NPHP4, TERT, TUBA8, DPH1, PDHX, TSC1, OCLN, CYB5R3, RLIM, SC5D, PRF1, ACOX2, SAMD9, AUH,
ECHS1, STIL, CPLANE1, NDUFV2, SPINK5, UBL7, KRAS, UBE3B, HIKESHI, MECP2, GRID2, CYLD, COLEC11, SCN8A, NDUFA1, STT3A, ADAR, SMARCA2, KCNJ10, STRADA, CDH12, RFT1, TCTN3, ARV1, MSMO1,
D2HGDH, WNT1, PTCH1, SETD5, SALL4, UBE3A, SIN3A, LETM1, UMPS, PDHA1, IARS1, BBS2, TARDBP, PRKAR1A, TRMT5, PLA2G6, SIL1, PPM1B, FRA16E, ZDHHC15, GJC2, ELAC2, IGF1R, NDUFAF4, B4GALT1,
KARS1, THOC2, SETBP1, NSDHL, PEX26, COA7, VLDLR, CDK6, GABRD, TREX1, TXN2, ABCB7, TACO1, AKT1, SLC6A17, TMEM231, KYNU, NUP107, HYLS1, BMP2, HLCS, WASHC5, ITGB2, GBA1, CD44,
NEDD4L, PIBF1, HRAS, NPAP1, VPS33B, MTFMT, MAP2K2, COX15, NAA10, ASNS, PIK3R2, QARS, GRIN2D, KLLN, MAPK1, SDHC, ERCC5, DEAF1, CEP164, POLR3B, CWC27, COG4, WRAP53, PEX14, ZNF423,
SLC12A1, ABCB11, NGF, KIF1A, ADAMTSL2, PWRN1, DOCK3, OTC, PEX3, SETD2, ATCAY, SPTBN2, FOXG1, RAB3GAP2, ERMARD, CC2D2A, WDR62, NLRP2, ARL13B, ALDH1A3, FH, VPS33A, BMPER, GAMT, MACF1,
BMP4, MKRN3, PLOD3, TBCD, ACD, TUBG1, ALG9, KANSL1, ACTA1, B3GALNT2, KNL1, DKC1, NACC1, IFT54, IVD, VAC14, DPM2, PGAP3, PSAP, GLRB, RPIA, ZMYND11, SOX2, ASXL1, SHROOM4,
WWOX, CBL, NTRK2, PTS, MID2, STX11, APC2, NF1, FRMD4A, NDUFS7, FANCF, GLYCTK, RAI1, SCO1, RAD51C, MCPH1, TAF13, VPS13B, PRMT7, RMND1, PPM1D, BRCA2, EIF2AK3, ADD3, DHCR7,
ASPA, SLC25A12, PCDH8, CHD7, SMAD4, SLC25A6, PRDM16, NUBPL, GNB1, STT3B, KCNJ11, GAD1, RPS19, GRIN2A, TCTN2, LBR, RREB1, CEP41, COX20, RNU4ATAC, SLC17A5, CDON, OTX2, NDUFAF1, PRODH,
AAAS, RARS2, KIDINS220, MC1R, BBS4, PAX6, ASPM, SUZ12, FKTN, MED17, FMN2, FABP3, COA5, VPS11, SDHB, NECAP1, GLI2, DGKB, UQCRQ, CLIC2, LAMTOR2, BCL11A, SZT2, PIGG, TRIP13,
POLA1, ANKLE2, TMTC3, GNB5, GNE, SOX11, PTEN, ATP6V1E1, ARID1A, PNPO, SLC16A2, RET, PMPCA, PTDSS1, MTRR, SEPSECS, CPAP, PUF60, AMPD2, SURF1, LIPT1, MAOB, HNRNPU, FAM111A, LRP2,
NSD1, SCO2, EP300, KCNB1, CEP290, TUBB, RAD21, PYCR2, PIEZO2, NBN, GABRA1, SIX6, NDE1, ASL, AP4M1, FANCL, ZBED1, PEX16, SEC24C, ZNF148, PREPL, CDC45, ITCH, WDR81, DOCK7,
OFD1, MED13L, GATM, COL5A1, TMEM138, CARS2, BCS1L, FGFRL1, LEMD3, UFD1, CHD2, VIPAS39, ATRX, MPDU1, CWF19L1, ASS1, CORO1A, ACY1, POLG, ZFP57, PEX13, PUS3, DIS3L2, SYT14, FLCN,
MEF2C, AARS1, ALG11, SASS6, ASPNAT, RPS28, KCNQ3, HNRNPH2, SLC25A15, JAM3, ALG13, USP9X, DMD, PROC, HYCC1, PCK1, TAF2, TRAPPC9, COX4I2, HESX1, CAMKMT, PALB2, DYM, KIFBP, FLII,
STS, NDUFA10, LYST, USH1C, TOE1, CTC1, PPT1, HERC2, CDK5, AP1S2, PCLO, FLNA, MYO5B, S100A9, PROP1, DLAT, COX6B1, HMGA2, TMEM240, ARMC9, WDR19, MED12, IGF2, LHX3, KIF14,
FRMPD4, TUBB3, SLC25A26, MFSD2A, CTNNBL1, PCDH15, CEP120, SLC6A19, ALDH6A1, ZBTB24, ARSL, MCM4, PDX1, EDNRB, SLC39A8, ERBB4, MFSD8, SMARCA4, DCAF7, PRKD1, SBDS, ZIC1, MKRN3-AS1, PC, SLC46A1,
ACADSB, ALMS1, NPC1, ERCC1, ZNHIT3, PDE4D, IGF1, LTBP4, ACOX1, B9D1, ARX, NRG1, SLC16A1, MMUT, LAMP2, IDUA, SNIP1, POMGNT2, DDC, PHF21A, AFF4, ACTB, ALX4, NFIA, MTRFR,
HDAC8, DNMT3B, PGAP1, HSPA4, TSC2, EXOSC8, AP4S1, IER3IP1, SOBP, TCTN1, SNORD116-1, XRCC4, EFNB1, ST3GAL5, FIBP, COX10, HOXB@, FUT4, GRIK2, LARGE1, PHGDH, TOP2B, SH2B1, GCK, RTL6,
MAN1B1, TBCE, ACAT2, ATP1A3, SYNGAP1, INPP5K, HDAC4, TWNK, PCNT, NOP10, TRAPPC11, SNHG14, PIGT, OCRL, NDUFA12, PCDH19, ASXL3, GK, TFAP2B, FAR1, NDUFAF6, GATA6, PLG, GFER, MC4R,
EXOC6B, PIGN, ROR2, MYO5A, ZNF462, MUC1, AGO1, SIK1, PAX1, CENPE, HADHB, BBS1, PLK4, MYO7A, ZBTB20, IQSEC2, ISG20, DYRK1A, PURA, KCNQ2, GPR88, PACS1, FBN2, DLD, POMT1,
DPYD, NDUFS6, RARS1, ALDH5A1, VAX1, LAS1L, SLC12A5, MDH2, POLR3A, DPAGT1, PLPBP, LARP7, SSR4, SH2B3, SLC35A3, DDOST, TWIST2, SNORD118, NPHP3, TPI1, BRIP1, HSPD1, MPV17, SMARCB1, RAB18,
MT-TN, GRM1, HIBCH, GGT1, FAM20C, SLC1A2, FANCG, NDUFA9, SLX4, CUL4B, ALDH7A1, SUOX, NLRP5, SIM1, ALDH18A1, TUBGCP6, NDUFS1, SPART, LINS1, SDHA, COMT, SLC3A1, GABRB1, TUBGCP4, PEX10,
IQCB1, FANCA, AHCY, MID1, SRCAP, NDUFAF3, MMAA, SLC6A9, NKX2-5, FANCE, YME1L1, ACADS, PPP2R5D, ZNF592, RPGRIP1L, FANCD2, CHD8, COL4A1, PIK3CA, TTI2, MEIS2, MAGEL2, SDHD, HMGB3, INPP5E,
SIX3, APC, B3GALT6, MLYCD, VRK1, EIF4A3, PSAT1, SLC1A4, MEGF8, F5, FARS2, COL11A2, CEP135, MNX1, MAD2L2, PAX8, CHRNA7, BOLA3, CHST14, USH1G, PIGW, LMBRD1, KDM6A, STAG2, AP5Z1
